Organism: Macaca mulatta
Source: Gene Ontology annotations
Aspect: biological process
Evidence codes: IBA biological aspect of ancestor; IEA electronic annotation

Genes annotated directly (4):
- PARG (poly(ADP-ribose) glycohydrolase): involved in, IBA; IEA
- NUDT5 (nudix hydrolase 5): involved in, IEA
- NMNAT1 (nicotinamide nucleotide adenylyltransferase 1): involved in, IEA
- PARP1 (poly(ADP-ribose) polymerase 1): involved in, IEA

GO term: ATP generation from poly-ADP-D-ribose
The process of generating ATP in the nucleus from poly-ADP-D-ribose. Nuclear ATP generation is required for extensive chromatin remodeling events that are energy-consuming.
Identifier: GO:1990966
Parent terms: is a macromolecule metabolic process; is a ATP metabolic process
